Relations of Homo sapiens FAM218A in curated interaction databases, through Pathway Commons

FAM218A interacts with ANGEL1 (BioGRID) [PMID 33961781]; CIDEB (IntAct/BioGRID) [PMID 32296183]; EOLA1 (BioGRID) [PMID 33961781]; ERG (IntAct) [PMID 35914814]; FAT3 (BioGRID) [PMID 33961781]; GGPS1 (BioGRID) [PMID 33961781]; HDGFL2 (BioGRID) [PMID 33961781]; MTMR9 (BioGRID) [PMID 33961781]; NME2P1 (BioGRID) [PMID 33961781]; OBI1 (BioGRID) [PMID 33961781]; OMP (BioGRID) [PMID 33961781]; PSMA3 (IntAct/BioGRID) [PMID 25416956]; PSME3IP1 (BioGRID) [PMID 33961781]; PSMG3 (BioGRID) [PMID 33961781]; PSMG4 (BioGRID) [PMID 33961781].